LINC02785
Homo sapiens, Enrichr library lncHUB lncRNA Co-Expression

Set type: genes whose expression correlates most with the named gene across public RNA-seq samples
Resource: https://amp.pharm.mssm.edu/lnchub/

Genes (100):
- FGR (FGR proto-oncogene, Src family tyrosine kinase)
- FLI1 (Fli-1 proto-oncogene, ETS transcription factor)
- SIGLEC9 (sialic acid binding Ig like lectin 9)
- LAIR1 (leukocyte associated immunoglobulin like receptor 1)
- DOCK2 (dedicator of cytokinesis 2)
- GAPT (GRB2 binding adaptor protein, transmembrane)
- TAS2R60 (taste 2 receptor member 60)
- CD300LB (CD300 molecule like family member b)
- CCDC200 (coiled-coil domain containing 200)
- AKNA (AT-hook transcription factor)
- GAB3 (GRB2 associated binding protein 3)
- NPIPB9 (nuclear pore complex interacting protein family member B9)
- AGO4 (argonaute RISC component 4)
- TET2 (tet methylcytosine dioxygenase 2)
- SIRPD (signal regulatory protein delta)
- MYO1G (myosin IG)
- HACD4 (3-hydroxyacyl-CoA dehydratase 4)
- SIRPB1 (signal regulatory protein beta 1)
- NLRP12 (NLR family pyrin domain containing 12)
- PADI4 (peptidyl arginine deiminase 4)
- NUTM2G (NUT family member 2G)
- CFP (complement factor properdin)
- LILRA6 (leukocyte immunoglobulin like receptor A6)
- FMNL1 (formin like 1)
- CARD8 (caspase recruitment domain family member 8)
- CLEC12A (C-type lectin domain family 12 member A)
- MS4A4E (membrane spanning 4-domains A4E)
- RGS18 (regulator of G protein signaling 18)
- C19orf38 (chromosome 19 open reading frame 38)
- CNTRL (centriolin)
- NLRC4 (NLR family CARD domain containing 4)
- SIRPB2 (signal regulatory protein beta 2)
- NFAM1 (NFAT activating protein with ITAM motif 1)
- NLRP3 (NLR family pyrin domain containing 3)
- ADGRE2 (adhesion G protein-coupled receptor E2)
- ZEB2 (zinc finger E-box binding homeobox 2)
- IL17RA (interleukin 17 receptor A)
- TAS2R41 (taste 2 receptor member 41)
- RASGRP4 (RAS guanyl releasing protein 4)
- CYBB (cytochrome b-245 beta chain)
- NFE2 (nuclear factor, erythroid 2)
- USP15 (ubiquitin specific peptidase 15)
- DENND3 (DENN domain containing 3)
- PARVG (parvin gamma)
- TMEM71 (transmembrane protein 71)
- PTPRC (protein tyrosine phosphatase receptor type C)
- MNDA (myeloid cell nuclear differentiation antigen)
- DPEP2 (dipeptidase 2)
- GPR141 (G protein-coupled receptor 141)
- FCN1 (ficolin 1)
- CD300C (CD300c molecule)
- PIK3R5 (phosphoinositide-3-kinase regulatory subunit 5)
- ARRDC5 (arrestin domain containing 5)
- NAIP (NLR family apoptosis inhibitory protein)
- ATG16L2 (autophagy related 16 like 2)
- C11orf21 (chromosome 11 open reading frame 21)
- NCKAP1L (NCK associated protein 1 like)
- PEAK3 (PEAK family member 3)
- SYNE3 (spectrin repeat containing nuclear envelope family member 3)
- DOK3 (docking protein 3)
- NCF2 (neutrophil cytosolic factor 2)
- TFEC (transcription factor EC)
- RIPOR2 (RHO family interacting cell polarization regulator 2)
- SPDYE6 (speedy/RINGO cell cycle regulator family member E6)
- TLR8 (toll like receptor 8)
- LILRA1 (leukocyte immunoglobulin like receptor A1)
- MYO1F (myosin IF)
- SPN (sialophorin)
- IKZF1 (IKAROS family zinc finger 1)
- EVI2B (ecotropic viral integration site 2B)
- MPEG1 (macrophage expressed 1)
- CCR2 (C-C motif chemokine receptor 2)
- PRAM1 (PML-RARA regulated adaptor molecule 1)
- BIN2 (bridging integrator 2)
- IRAK3 (interleukin 1 receptor associated kinase 3)
- CIITA (class II major histocompatibility complex transactivator)
- CD300LF (CD300 molecule like family member f)
- FLT3 (fms related receptor tyrosine kinase 3)
- S100Z (S100 calcium binding protein Z)
- TMEM106A (transmembrane protein 106A)
- TSSK4 (testis specific serine kinase 4)
- OR52K2 (olfactory receptor family 52 subfamily K member 2)
- EBLN2 (endogenous Bornavirus like nucleoprotein 2)
- ANKRD44 (ankyrin repeat domain 44)
- CEACAM4 (CEA cell adhesion molecule 4)
- INPP5D (inositol polyphosphate-5-phosphatase D)
- CLEC12B (C-type lectin domain family 12 member B)
- CSF3R (colony stimulating factor 3 receptor)
- LILRB3 (leukocyte immunoglobulin like receptor B3)
- CD33 (CD33 molecule)
- BTK (Bruton tyrosine kinase)
- MEFV (MEFV innate immunity regulator, pyrin)
- WDFY2 (WD repeat and FYVE domain containing 2)
- CBL (Cbl proto-oncogene)
- CR1 (complement C3b/C4b receptor 1 (Knops blood group))
- ITGAL (integrin subunit alpha L)
- FCAR (Fc alpha receptor)
- PIK3CG (phosphatidylinositol-4,5-bisphosphate 3-kinase catalytic subunit gamma)
- PLCB2 (phospholipase C beta 2)
- DOCK8 (dedicator of cytokinesis 8)
